# ventral acute muscle 3

Organism: Drosophila melanogaster
Source: FlyBase phenotype annotations (phenotypic class, or the anatomical structure affected)

The third dorsal-most ventral acute muscle of larval abdominal segments A1-7. This muscle is attached to the posterior intrasegmental apodeme (ina2) of its segment (Campos-Ortega and Hartenstein, 1997). A muscle referred to as ventral acute muscle 3 is found in each of segments A1 to A7 (Bate, 1993).

Genes whose perturbation gives this phenotype (3):
- ths (thisbe): ths<sj102> (embryonic stage) PMID:33993253
- salm (spalt major): salm<sj340> (embryonic stage) PMID:33993253
- kon (kon-tiki): kon<sj11> (embryonic stage) PMID:33993253

Further genes annotated to more specific terms (8):
ap Dr Git LanA numb Pak slou zip

Identifier: FBbt:00058426
Synonyms: A1-7 ventral acute muscle 3; abdominal ventral acute muscle 3; muscle 29; muscle 29 - ventral external oblique; VA3; ventral superficial 1
Parent terms: is a A1-7 ventral acute muscle
Child terms with annotated genes: muscle cell of ventral acute muscle 3 (8); abdominal 1 ventral acute muscle 3 (3); abdominal 2 ventral acute muscle 3 (4); abdominal 3 ventral acute muscle 3 (4); abdominal 4 ventral acute muscle 3 (4); abdominal 5 ventral acute muscle 3 (4); abdominal 6 ventral acute muscle 3 (4); abdominal 7 ventral acute muscle 3 (4)
